Organism: Homo sapiens
Source: Human Phenotype Ontology gene annotations

Genes with this phenotype in their diseases (2):
- IBA57 (iron-sulfur cluster assembly factor IBA57): multiple mitochondrial dysfunctions syndrome 3 (OMIM:615330)
- LIPT2 (lipoyl(octanoyl) transferase 2): encephalopathy, neonatal severe, with lactic acidosis and brain abnormalities (OMIM:617668)

Phenotype: Diminished alpha-ketoglutarate dehydrogenase activity in cultured fibroblasts
Concentration or activity of the alpha-ketoglutarate dehydrogenase complex as measured in cultured fibroblasts is below the limits of normal. This enzyme is a multienzyme complex consisting of 3 protein subunits, oxoglutarate dehydrogenase, also known as alpha-ketoglutarate dehydrogenase or E1k (EC 1.2.4.2.), dihydrolipoyl succinyltransferase (DLST, or E2k; 126063), and dihydrolipoyl dehydrogenase (DLD, or E3; 238331). The complex catalyzes a key reaction in the Krebs tricarboxylic acid cycle.
Identifier: HP:6000830
Parent terms: is a Abnormal enzyme activity in cultured fibroblasts
